# mmu-miR-214-5p

Organism: Mus musculus
Source: DIANA-TarBase v9

Targets supported by HITS-CLIP (133):
Gca, Stat5b, Kat6b, Nfe2l1, Hspb7, Usp42, Pptc7, Slc36a1, Sdcbp, Ralgapa1, Nmt2, Hrct1, Cep85, Sbno1, Dysf, Ikzf4, Wdtc1, Parm1, Pdk1, Ccdc71l, Ncoa3, Emc3, Shroom4, Mybpc3, Abcd3,
Arl6ip5, Cdc42, Cited2, Sik2, Ndrg2, Rab22a, Fem1a, Jrk, Macf1, Parvb, Agl, Elp1, Wasl, Jagn1, Mtdh, Pygb, Tgm2, Dhrs4, Smcr8, Ugp2, Lamb3, Ndufb2, Rcc1l, Vma12, Nol7,
Golgb1, Acap1, Psmc5, Pik3c2a, Synrg, Acaca, Nploc4, Rnf123, Anapc10, Obsl1, Sbk1, Qki, Sh2b3, Tnpo3, Ddx3x, Ppp6r1, Kdelr1, Tigar, Dnaaf5, Hspg2, Ndfip1, Rab11fip3, Jam2, Cpeb4, Wdr6,
Mmut, Msrb1, Rcc2, Bcorl1, Vps9d1, Myadml2, Ranbp2, Mapk1, Mfn2, Cela1, Slc25a13, Nol3, Stard7, Prune2, Wdr45b, Ppp1r12b, Zfr, Tet1, Ubxn6, Ppp2r1a, Celf1, Coq9, Tapbp, Dot1l, Dld,
Slc39a3, Aifm1, Bltp2, Ubap2, Tns3, Senp2, Ttc28, Rsc1a1, Dstyk, Tfdp2, Ubap1, Cnot9, Ddi2, Zfp397, Ap5s1, Kank1, Pcgf3, Adprhl1, Ddx51, Klhl41, Msrb3, Ube2e3, Rbm14, Paics, Trp53inp2,
Rnf130, Pum2, Dst, Pip5k1a, Ubr3, Exosc5, Flnc, Scaf11
